GO term: morphogenesis of a polarized epithelium
Species: Rattus norvegicus
Database: Gene Ontology annotations
Description: The morphogenetic process in which the anatomical structures of a polarized epithelium are generated and organized. A polarized epithelium is an epithelium where the epithelial sheet is oriented with respect to the planar axis.
Identifier: GO:0001738
Synonyms: epithelial polarization
Parent terms: is a morphogenesis of an epithelium
Child terms with annotated genes: establishment of planar polarity (27); polarized epithelial cell differentiation (23)
Aspect: biological process
Evidence codes: IEA electronic annotation; ISO sequence orthology; ISS sequence or structural similarity

Genes annotated directly (8):
- Actb (actin, beta): involved in, ISO
- Actg1 (actin, gamma 1): involved in, ISO
- Actg1l1 (actin, gamma 1 like 1): involved in, ISO
- Ctnnd1 (catenin delta 1): acts upstream of or within, ISO
- Ift54 (intraflagellar transport 54): involved in, ISS; IEA; ISO
- Lama1 (laminin subunit alpha 1): involved in, IEA
- Lama5 (laminin subunit alpha 5): acts upstream of or within, ISO | involved in, IEA
- Tp63 (tumor protein p63): acts upstream of or within, ISO

Further genes annotated to more specific terms (43):
Msn, Rhoa, Syne4, Tcf15, Wdr1, Brsk2, Brsk1, Alms1, Dlg5, Grhl3, Camsap3, Foxf1, Erbb4, Fat1, Spag6l, Pafah1b1, Cthrc1, Cplane1, Dlg3, Sh3bp1, Wnt9b, Cdc42, Exoc5, Zdhhc7, Rpgrip1l,
Fzd3, Ophn1, Myo9a, Vangl2, Celsr1, Intu, Nherf1, Wnt5a, Ptk7, Fat4, Fuz, Astn2, Ift20, Rab10, Foxf2, Scrib, Fzd6, Ttc8
